Organism: Mus musculus
Source: miEAA, miRWalk GO mature

microRNAs (7):
mmu-miR-136-5p mmu-miR-137-3p mmu-miR-17-5p mmu-miR-19b-3p mmu-miR-214-3p mmu-miR-26a-5p mmu-miR-301b-3p

microRNA set: GO0070734 histone h3 k27 methylation
